GO term: oxidized purine DNA binding
Species: Dictyostelium discoideum
Database: Gene Ontology annotations
Description: Binding to a DNA region containing an oxidized purine residue.
Identifier: GO:0032357
Synonyms: oxidised purine DNA binding; oxidized purine base DNA binding; oxidized purine nucleobase DNA binding
Parent terms: is a oxidized DNA binding
Aspect: molecular function
Evidence codes: IBA biological aspect of ancestor

Genes annotated directly (1):
- MYH (A/G-specific adenine DNA glycosylase): enables, IBA
